# ubiquitin protein ligase binding

Organism: Rattus norvegicus
Source: Gene Ontology annotations
Aspect: molecular function
Evidence codes: IBA biological aspect of ancestor; IDA direct assay; IEA electronic annotation; IPI physical interaction; ISO sequence orthology; ISS sequence or structural similarity

Binding to a ubiquitin protein ligase enzyme, any of the E3 proteins.

Genes annotated directly (37):
- Erbb2 (erb-b2 receptor tyrosine kinase 2): enables, IPI with Stub1 PMID:15671027
- Tp53 (tumor protein p53): enables, IPI with Mdm2 PMID:16330492; IEA; ISO
- Erlin1 (ER lipid raft associated 1): enables, IEA
- Hif1a (hypoxia inducible factor 1 subunit alpha): enables, IPI with Mdm2 PMID:19950214; ISO
- Tollip (toll interacting protein): enables, IPI with Pias1 PMID:19198660; IPI with Pias2 PMID:19198660
- Syk (spleen associated tyrosine kinase): enables, IPI with Cbl PMID:8920860
- Grik2 (glutamate ionotropic receptor kainate type subunit 2): enables, IPI with Pias3 PMID:17486098
- Dazap2 (DAZ associated protein 2): enables, ISS; IEA; ISO
- Bcl10 (BCL10, immune signaling adaptor): enables, ISS; IEA; ISO
- Sipa1l1 (signal-induced proliferation-associated 1 like 1): enables, IDA PMID:18723513
- Kcnq3 (potassium voltage-gated channel subfamily Q member 3): enables, IPI with RGD:1344203 PMID:17322297
- Sorbs1 (sorbin and SH3 domain containing 1): enables, IPI with Cbl PMID:14525909; ISO
- Axin2 (axin 2): enables, IBA; IEA; ISO
- Cacul1 (CDK2-associated, cullin domain 1): enables, IEA
- Map1lc3a (microtubule-associated protein 1 light chain 3 alpha): enables, IBA; IEA; ISO
- Sh3kbp1 (SH3 domain-containing kinase-binding protein 1): enables, IPI with Cbl PMID:17675467
- Lyn (LYN proto-oncogene, Src family tyrosine kinase): enables, IPI with Cblb PMID:14531861
- Nploc4 (NPL4 homolog, ubiquitin recognition factor): enables, IDA PMID:18775313
- Pik3r1 (phosphoinositide-3-kinase regulatory subunit 1): enables, IPI with Cbl PMID:18773943
- Bag5 (BAG cochaperone 5): enables, IPI with UniProtKB:O60260 PMID:15603737; IEA; ISO
- Ubox5 (U-box domain containing 5): enables, IBA; IEA; ISO
- Becn1 (beclin 1): enables, IPI with Prkn PMID:24879156; IEA; ISO
- Srprb (SRP receptor subunit beta): enables, IPI with Rchy1 PMID:18344599
- Actn4 (actinin alpha 4): enables, IPI with Trim3 PMID:10673389
- Cul4b (cullin 4B): enables, IEA; IBA
- Pink1 (PTEN induced kinase 1): enables, IPI with Prkn PMID:28608965; IEA; ISO
- Rangap1 (RAN GTPase activating protein 1): enables, IPI with Ube2i PMID:9497385
- Atf6 (activating transcription factor 6): enables, IPI with Syvn1 PMID:20160352
- Ptk2b (protein tyrosine kinase 2 beta): enables, IPI with Cbl PMID:16945503
- Cul9 (cullin 9): enables, IEA
- Ubash3b (ubiquitin associated and SH3 domain containing, B): enables, IPI with Cbl PMID:17675467
- Tgfbr1 (transforming growth factor, beta receptor 1): enables, IPI with Smurf2 PMID:17347560; ISO
- Parp1 (poly (ADP-ribose) polymerase 1): enables, IPI with Rnf146 PMID:24842055
- Wfs1 (wolframin ER transmembrane glycoprotein): enables, IPI with Syvn1 PMID:20160352; IEA; ISO
- Map3k7 (mitogen activated protein kinase kinase kinase 7): enables, IPI with Trim72 PMID:30760025
- Grk2 (G protein-coupled receptor kinase 2): enables, IPI with Mdm2 PMID:26228571
- Smad7 (SMAD family member 7): enables, IPI with Smurf2, Rnf111 PMID:17347560; ISO

Genes annotated directly: enables, IEA; ISO (95):
Ambra1, Arrdc1, Blzf1, Bok, Calr, Casp8, Cbs, Cct2, Cd40, Crk, Cul2, Cul4a, Dbt, Dio2, Dnaja1, Dtx1, Eif4e2, Erlin2, Fancl, Fbxo7, Fbxw7, Fzd4, Fzd6, Glmn, Gpi,
Gpr37, Hapstr1, Hapstr2, Hsp90aa1, Hspa9, Ikbke, Jak1, Mc1r, Mdm2, Mfhas1, Mid1, Mul1, Ndufs2, Nedd8, Nfe2l2, Nkd2, Pa2g4, Pacrg, Patz1, Pias1, Pias4, Pml, Prdx6, Prkar2b, Prkn,
Rala, Rb1, Rig1, Ripk1, Rnf186, Rnf20, Rnf31, Rpl23, Scamp3, Shprh, Ski, Slc22a18, Slf2, Smad3, Smad5, Smad6, Smc6, Smg5, Snx9, Spart, Sqstm1, Sting1, Stub1, Traf1, Traf2,
Traf3, Traf4, Traf5, Trib2, Trib3, Trim28, Tubb5, Txnip, Ube2j1, Ube2j2, Ube2k, Ube2t, Ube2w, Ubxn7, Uchl1, Uqcrc1, Usp2, Usp25, Vcp, Wrap53

Genes annotated directly: enables, ISO (152):
Abcb1a, Abi2, Actg1, Actg1l1, Acvr1b, Aicda, Ankra2, Apbb1, Apc, Arih1, Arrb1, Arrb2, Asb4, Atp6v0c, Aurka, Bag1, Bag2, Bag4, Bag6, Bcl2, Bid, Brca1, Camlg, Casc3, Cdkn1a,
Cdkn1b, Chek2, Ckb, Ctnnb1, Cxcr4, Daxx, Derl1, Dlg3, Dnajb2, Dnm1l, Egfr, Egr2, Elob, Erbb3, Faf1, Faf2, Flt3, Foxo1, Fzd5, Fzd8, Gsk3b, Hdac6, Herc2, Hltf, Hm13,
Hsp90ab1, Hspa1a, Hspa1b, Hspa1l, Hspa5, Hspa8, Hspbp1, Hspd1, Ikbkg, Jag1, Jun, Kcnh2, Kcnq1, Kdm4a, Laptm4b, Laptm5, Limk1, Lrpprc, Ltbr, Magec2, Mc4r, Mfn2, Moap1, Myc, Myod1,
Nae1, Nek6, Nfkbia, Ngfr, Nlk, Otub1, Pax6, Pcbp2, Pdlim2, Per1, Per3, Pias2, Polr2a, Pou5f1, Ppargc1a, Prkar1a, Prkar2a, Prr5l, Psma3, Psmd1, Ptpn22, Rad18, Ralb, Rbx1, Rela,
Rffl, Rnf34, Rnf40, Rnf8, Rpa2, Rpl11, Rpl5, Rraga, Rtn4, Scn5a, Slc25a5, Slf1, Smad1, Smad2, Sncaip, Spop, Stx8, Syt11, Tank, Tcp1, Tmbim6, Tnfrsf14, Tnfrsf1b, Tnk2, Tpi1,
Trib1, Trim37, Triobp, Tsg101, Tuba1b, Tubb3, Tubb4a, Tubb4b, Tubb6, Ube2a, Ube2b, Ube2g1, Ube2l3, Ube2n, Ubxn1, Usp13, Usp19, Usp9x, Vcl, Washc1, Wbp1l, Xbp1, Xrcc5, Yod1, Ywhae,
Ywhaz, Zfp746

Genes annotated directly: enables, IEA; IBA; ISO (4):
Cul1, Cul3, Cacybp, Cul5

Genes annotated directly: enables, IBA (10):
Jkampl, LOC134484162, Rhobtb3, Spopl, ENSRNOG00000066670, Tdpoz2l1, Spopfm2l2, Spopfm2l1, LOC134485749, LOC134485753

Genes annotated directly: enables, IBA; ISO (10):
Axin1, Ccdc50, Det1, Fhit, Gabarap, Gabarapl1, Gabarapl2, Ggn, Jkamp, Map1lc3b

Genes annotated directly: enables, ISS; ISO (5):
- Atxn3 (ataxin 3)
- Aup1 (AUP1, lipid droplet regulating VLDL assembly factor)
- Clu (clusterin)
- Sumo1 (small ubiquitin-like modifier 1)
- Sumo2 (small ubiquitin-like modifier 2)

Identifier: GO:0031625
Synonyms: ubiquitin ligase binding
Parent terms: is a ubiquitin-like protein ligase binding
